Relations of Homo sapiens RLF in curated interaction databases, through Pathway Commons

RLF interacts with ADGRG2 (HPRD) [PMID 15174051]; ADRA1B (HPRD) [PMID 15174051]; AGA (HPRD) [PMID 15174051]; AHSG (HPRD) [PMID 15174051]; ALB (IntAct/BioGRID/HPRD) [PMID 15174051]; ALG3 (HPRD) [PMID 10545207]; AMPD3 (HPRD) [PMID 15174051]; AP1M1 (HPRD) [PMID 15174051]; AP4E1 (HPRD) [PMID 15174051]; APEX1 (BioGRID) [PMID 34079125]; APOA1 (HPRD) [PMID 15174051]; APOA2 (HPRD) [PMID 15174051]; APOA4 (HPRD) [PMID 15174051]; APOC1 (HPRD) [PMID 15174051]; APOC2 (HPRD) [PMID 15174051]; APOC3 (HPRD) [PMID 15174051]; APOE (HPRD) [PMID 15174051]; ASCC3 (HPRD) [PMID 17000644]; ATM (HPRD) [PMID 15174051]; ATXN2 (HPRD) [PMID 17000644]; ATXN2L (HPRD) [PMID 17000644]; BBC3 (HPRD) [PMID 15174051]; CABLES1 (HPRD) [PMID 15174051]; CAMTA1 (HPRD) [PMID 15174051]; CBX1 (IntAct/BioGRID) [PMID 26496610, 35271311].
RLF interacts with CBX3 (IntAct/BioGRID) [PMID 27705803, 33961781, 34079125]; CBX5 (IntAct/BioGRID) [PMID 20562864, 27705803]; CCT8L2 (BioGRID) [PMID 33961781]; CDC45 (HPRD) [PMID 15174051]; CDCP1 (HPRD) [PMID 15174051]; CENPA (BioGRID) [PMID 34079125]; CEP44 (HPRD) [PMID 15174051]; CFB (HPRD) [PMID 15174051]; CFD (HPRD) [PMID 15174051]; CFH (HPRD) [PMID 15174051]; CHKB (HPRD) [PMID 15174051]; CLCA2 (HPRD) [PMID 15174051]; CLK1 (BioGRID) [PMID 26167880]; CLK3 (HPRD) [PMID 17000644]; CNKSR2 (BioGRID) [PMID 14597674]; CNOT1 (HPRD) [PMID 15174051]; COIL (BioGRID) [PMID 34079125]; CRB1 (HPRD) [PMID 15174051]; CROT (HPRD) [PMID 15174051]; CST3 (HPRD) [PMID 15174051]; CTSL (HPRD) [PMID 15174051]; DCD (HPRD) [PMID 15174051]; DDB2 (HPRD) [PMID 17000644]; DERL1 (HPRD) [PMID 15174051]; DGKG (HPRD) [PMID 15174051].
RLF interacts with DHX40 (BioGRID) [PMID 34079125]; DICER1 (HPRD) [PMID 15174051]; DMD (HPRD) [PMID 15174051]; F2 (HPRD) [PMID 15174051]; F7 (HPRD) [PMID 15174051]; FAM98A (HPRD) [PMID 17000644]; FBXL17 (BioGRID) [PMID 31560077]; FEV (IntAct/BioGRID) [PMID 35140242]; FGA (HPRD) [PMID 15174051]; FN1 (HPRD) [PMID 15174051]; FZR1 (BioGRID) [PMID 33306668]; GABBR1 (HPRD) [PMID 15174051]; GARIN5B (HPRD) [PMID 15174051]; GCH1 (IntAct/BioGRID/HPRD) [PMID 16696853]; GCN1 (HPRD) [PMID 15174051]; GFAP (HPRD) [PMID 15174051]; GJC2 (HPRD) [PMID 15174051]; GRAP2 (HPRD) [PMID 15174051]; GSN (HPRD) [PMID 15174051]; H2BC10 (IntAct/BioGRID) [PMID 25281560, 34079125]; H2BC21 (BioGRID) [PMID 35271311]; H2BC4 (IntAct/BioGRID) [PMID 25281560, 34079125]; H2BC6 (IntAct/BioGRID) [PMID 25281560, 34079125]; H2BC7 (IntAct/BioGRID) [PMID 25281560, 34079125]; H2BC8 (IntAct/BioGRID) [PMID 25281560, 34079125].
RLF interacts with H3-3A (BioGRID) [PMID 36089195]; H3-3B (BioGRID) [PMID 36089195]; H3C1 (IntAct/BioGRID) [PMID 25281560, 34079125, 36089195]; H3C10 (IntAct/BioGRID) [PMID 25281560, 34079125, 36089195]; H3C11 (IntAct/BioGRID) [PMID 25281560, 34079125, 36089195]; H3C12 (IntAct/BioGRID) [PMID 25281560, 34079125, 36089195]; H3C2 (IntAct/BioGRID) [PMID 25281560, 34079125, 36089195]; H3C3 (IntAct/BioGRID) [PMID 25281560, 34079125, 36089195]; H3C4 (IntAct/BioGRID) [PMID 25281560, 34079125, 36089195]; H3C6 (IntAct/BioGRID) [PMID 25281560, 34079125, 36089195]; H3C7 (IntAct/BioGRID) [PMID 25281560, 34079125, 36089195]; H3C8 (IntAct/BioGRID) [PMID 25281560, 34079125, 36089195]; HDAC1 (BioGRID) [PMID 34709266]; HNRNPL (BioGRID) [PMID 28611215]; HP (HPRD) [PMID 15174051]; HPX (HPRD) [PMID 15174051]; IGDCC4 (HPRD) [PMID 15174051]; IGHG1 (HPRD) [PMID 15174051]; IGKC (HPRD) [PMID 15174051]; ITGA2 (HPRD) [PMID 15174051]; ITGB5 (HPRD) [PMID 15174051]; ITIH1 (HPRD) [PMID 15174051]; JARID2 (HPRD) [PMID 15174051]; KCNMA1 (HPRD) [PMID 15174051]; KDM1A (BioGRID) [PMID 34709266].
RLF interacts with KLF16 (IntAct/BioGRID) [PMID 35140242]; KLF8 (IntAct/BioGRID) [PMID 35140242]; KLF9 (IntAct/BioGRID) [PMID 35140242]; KLK3 (HPRD) [PMID 15174051]; KRT1 (HPRD) [PMID 15174051]; KRT10 (HPRD) [PMID 15174051]; KRT13 (HPRD) [PMID 15174051]; KRT14 (HPRD) [PMID 15174051]; KRT16 (HPRD) [PMID 15174051]; KRT5 (HPRD) [PMID 15174051]; KRT6A (HPRD) [PMID 15174051]; KRT6B (HPRD) [PMID 15174051]; KRT9 (HPRD) [PMID 15174051]; LAT (HPRD) [PMID 15174051]; LBX1 (HPRD) [PMID 17000644]; LDB3 (HPRD) [PMID 15174051]; LRPAP1 (HPRD) [PMID 17000644]; MACROH2A1 (BioGRID) [PMID 28242625]; MCAT (HPRD) [PMID 17000644]; MEIS1 (HPRD) [PMID 17000644]; MIA2 (HPRD) [PMID 15174051]; MYB (IntAct/BioGRID) [PMID 35140242]; MYC (BioGRID) [PMID 29467282]; MYL4 (HPRD) [PMID 15174051]; NCOA3 (HPRD) [PMID 15174051].
RLF interacts with NCOR2 (HPRD) [PMID 17000644]; NFIB (IntAct/BioGRID) [PMID 35140242]; NFIC (IntAct/BioGRID) [PMID 35140242]; NFIX (IntAct/BioGRID) [PMID 35140242]; NLRC4 (HPRD) [PMID 15174051]; NPHS1 (HPRD) [PMID 15174051]; NUFIP2 (HPRD) [PMID 17000644]; NUMA1 (BioGRID) [PMID 35271311]; NUP43 (BioGRID) [PMID 37689310]; OBSL1 (HPRD) [PMID 15174051]; OGDH (HPRD) [PMID 17000644]; OR2T6 (HPRD) [PMID 15174051]; OR3A2 (HPRD) [PMID 15174051]; OR8D2 (HPRD) [PMID 15174051]; PALB2 (HPRD) [PMID 15174051]; PARP1 (BioGRID) [PMID 34079125]; PAX6 (IntAct/BioGRID) [PMID 35140242]; PBXIP1 (HPRD) [PMID 17000644]; PCDH1 (HPRD) [PMID 15174051]; PCED1B (HPRD) [PMID 15174051]; PDE4B (HPRD) [PMID 15174051]; PDZRN4 (HPRD) [PMID 15174051]; PEG3 (HPRD) [PMID 15174051]; PF4V1 (HPRD) [PMID 15174051]; PHF21A (BioGRID) [PMID 34709266].
RLF interacts with PLA2G4F (HPRD) [PMID 15174051]; PLAG1 (HPRD) [PMID 15174051]; PLEKHA4 (BioGRID) [PMID 31091453]; PML (HPRD) [PMID 17000644]; POLR1E (BioGRID) [PMID 34079125]; POU6F2 (HPRD) [PMID 15174051]; PPBP (HPRD) [PMID 15174051]; PRG4 (HPRD) [PMID 15174051]; PRKN (BioGRID) [PMID 35256949]; PRPF40A (BIND/IntAct/BioGRID/HPRD) [PMID 15231748]; PRSS3 (HPRD) [PMID 15174051]; QTRT2 (HPRD) [PMID 15174051]; RANBP2 (HPRD) [PMID 15174051]; RANBP3 (HPRD) [PMID 15174051]; RBM33 (HPRD) [PMID 17000644]; RCOR1 (BioGRID) [PMID 34709266]; RESF1 (HPRD) [PMID 15174051]; RIT1 (IntAct/BioGRID) [PMID 10545207]; RIT2 (BioGRID/HPRD) [PMID 10545207]; RNF4 (BioGRID) [PMID 29180619]; RYR2 (HPRD) [PMID 15174051]; SACS (HPRD) [PMID 15174051]; SCAF1 (HPRD) [PMID 15174051]; SCN5A (HPRD) [PMID 15174051]; SEC61B (HPRD) [PMID 15174051].
RLF interacts with SEMA6C (HPRD) [PMID 15174051]; SERPING1 (HPRD) [PMID 15174051]; SETX (HPRD) [PMID 15174051]; SGO2 (HPRD) [PMID 15174051]; SH3BP5 (HPRD) [PMID 15174051]; SLA2 (HPRD) [PMID 15174051]; SLC1A5 (HPRD) [PMID 15174051]; SLC25A13 (HPRD) [PMID 15174051]; SLC9A8 (HPRD) [PMID 15174051]; SORBS3 (HPRD) [PMID 15174051]; SOX2 (IntAct/BioGRID) [PMID 35140242]; SPAST (HPRD) [PMID 15174051]; SPATA31A7 (HPRD) [PMID 15174051]; SSRP1 (BioGRID) [PMID 35271311]; ST13 (HPRD) [PMID 15174051]; SUMO2 (HPRD) [PMID 17000644]; SUMO3 (IntAct) [PMID 17000644]; TEAD1 (IntAct/BioGRID) [PMID 35140242]; THRAP3 (HPRD) [PMID 15174051]; TIAM1 (HPRD) [PMID 15174051]; TLN2 (HPRD) [PMID 15174051]; TMEM115 (HPRD) [PMID 15174051]; TOMM40 (HPRD) [PMID 17000644]; TRAPPC11 (HPRD) [PMID 15174051]; TRIM11 (IntAct/BioGRID) [PMID 28514442, 33961781].
RLF interacts with TRIM14 (BioGRID) [PMID 29053956]; TSC22D1 (HPRD) [PMID 15174051]; TSR1 (HPRD) [PMID 17000644]; TTN (HPRD) [PMID 15174051]; TTPAL (HPRD) [PMID 15174051]; TTR (HPRD) [PMID 15174051]; VIRMA (BioGRID) [PMID 29507755]; VSX1 (IntAct/BioGRID) [PMID 35140242]; ZNF232 (HPRD) [PMID 15174051]; ZNF24 (IntAct) [PMID 20195357]; ZNF280D (BioGRID) [PMID 24981860]; ZNF292 (HPRD) [PMID 15174051]; ZNF330 (BioGRID) [PMID 34079125]; ZNF644 (BioGRID) [PMID 24981860].